Transcription factor: DUX4 (double homeobox 4) (part 1 of 2)
Species: Homo sapiens
Database: UniBind robust binding sites
Method: ChIP-seq peaks with a well-placed motif match, within 1000 bases of a transcription start site; from most of the collection's experiments

Genes with a site, most supported first (4672):
ROR1-AS1, AL359258.2, ARHGAP21, CCNJ, AP001160.4, MRPL49, FAU, SRSF8, MAML2, RBM7, C11orf71, ENSG00000255663, ENSG00000249028, ENSG00000257951, PSEN1, AC106738.1, MFSD11, NEDD4L, MIR6790, Y_RNA, DEFB119, SYNJ1, PAXBP1-AS1, CLASP2, AIG1P1,
RPL7AP34, AL122017.1, PNRC1, RFPL4B, AC004917.1, PRAMEF12, CDC42, MDS2, RPL11, EIF3I, TMEM234, AK2, LOC124900419, TOE1, MUTYH, MIR101-1, MIR3671, JAK1, ENSG00000288804, RPL7L1P22, ENSG00000234099, STRIP1, LOC105378895, DDX20, DENND2C,
PDZK1, CTSS, ILF2, ENSG00000226986, AC092017.4, ESRRG, FBXO28, RPS11P2, MANCR, ENSG00000228027, RNU6ATAC39P, ENSG00000228667, MTND4LP11, LINC00841, AL139237.1, LINC02659, ENSG00000277757, MIR605, MYPN, WAPL, WAPL-DT, ENSG00000289952, CPEB3, PDE6C, PNLIPRP3,
AC068058.1, SSU72L2, SPTY2D1, NAV2, ENSG00000254594, AGBL2, ENSG00000233499, STIP1, ENSG00000289486, KDM4F, BIRC2, ENSG00000288833, MMP20, AP003173.1, AP003100.1, RNU6-256P, MIR100HG, RAD52, DCP1B, AC005342.1, TAS2R12P, RNA5SP353, AC007655.2, C2CD5, ENSG00000272822,
DIP2B, ENSG00000241146, ZC3H11D, ENSG00000257345, VPS29, ENSG00000256128, HMGB1, SCAND3P1, ENSG00000176124, DLEU2, ENSG00000275559, ENSG00000276089, MIR4704, RNY1P8, PNP, FITM1, AL109628.2, PNN, ENSG00000258952, LOC124900352, SRSF5, AC005280.2, ENSG00000285006, NRDE2, ENSG00000223403,
ENSG00000246451, ENSG00000259380, MAPDA, AC084781.2, ICE2, RORA-AS1, USP3, PLEKHO2, ENSG00000249240, PAQR5-DT, AC009269.3, LRRC49, BBS4, HIGD2B, IMP3, AC105020.6, ETFA, AC027807.2, PRC1, MRTFB, HIRIP3, INO80E, CNOT1, AC116667.2, CFDP1,
AC009163.7, CPHXL, LOC101928557, ENSG00000278941, NDEL1, LOC101927018, HAP1, HOXB-AS1, MXRA7, ENSG00000289689, ANAPC11, ALYREF, RNA5SP450, ENSG00000267756, ENSG00000280380, RNY4P37, ELOA2, ENSG00000267402, LOC105372143, AC027514.1, ENSG00000264444, MPND, MRPL4, ENSG00000267477, FAM32A,
RNU6-967P, SIRT2, NFKBIB, B9D2, TMEM91, OPA3, LOC93429, ZNF473CR, ZNF473-AS1, ENSG00000290987, A1BG-AS1, EFR3B, ENSG00000278908, ENSG00000235848, LINC02613, GALM, WDPCP, POLR1A, PTCD3, AC009237.15, ZEB2, ENSG00000273537, ENSG00000277444, GPD2, DCAF17,
METTL8, CHRNA1, AC010894.3, CLK1, AC007383.3, CPS1, LOC102724849, LOC107985984, ENSG00000228681, RNU6-451P, AC107079.1, CDC25B, AL109837.3, RNU4-40P, NDRG3, RN7SKP185, ZFP64, C21orf91, KRTAP11-1, KCNJ6, AC003681.1, SGSM3, CMTM6, UBP1, AC018359.1,
ARPP21, POC1A, CACNA2D3-AS1, PDHB, MIR548BB, PRICKLE2-AS3, MITF, ENSG00000288004, APOOP2, DCBLD2, AC091212.1, ENSG00000232830, SLC35A5, CD200R1L, CD200R1, GRAMD1C, BFSP2-AS1, DPPA4P2, CLSTN2-AS1, TIPARP, LINC00886, FLJ42393, C1QTNF7, PHOX2B, PHOX2B-AS1,
UGT2B26P, PARM1-AS1, PPEF2, NUP54, ENSG00000286074, CXCL13, GRID2, LOC105377366, AC104779.1, PLK4, LOC124900883, RFPL4AP4, RNA5SP168, RPS14P7, ENSG00000177803, TLL1, CLCN3, AC019193.2, MARCHF6, MARCHF6-DT, RAI14, ATP5PFP4, HEXB, ENSG00000250156, MEF2C,
CETN3, CETN3-AS1, ELL2, AC104123.1, MIR583, ENSG00000272523, MYOT, UBE2D2, IK, NDUFA2, MIR3655, HMMR, NUDCD2, BOD1, NSD1, DUSP22, KIAA0319, H3C1, H2BC11, H2AC11, H3C12, SMIM15P2, OARD1, MAD2L1BP, RNU6-754P,
RNU7-65P, LINC02542, ENSG00000280232, RNU6-444P, PNRC1-DT, ENSG00000287789, TSTD3P, ENSG00000228082, GRIK2, ENSG00000218536, LAMA4, DSE, ENSG00000218180, NCOA7, TMEM244, PDE7B-AS1, BCLAF1, THBS2, PFDN4P1, RADIL, LOC107986763, SNORA63, OSBPL3, MAGI2, AC004023.1,
BUD31, AC006159.1, CPED1, GRM8, LOC100422204, LOC105379350, LINC01602, RPL26P26, SYBU, HAS2-AS1, PCAT2, PVT1, MIR1204, TMEM71, PHF20L1, ERMP1, LOC100130801, AL512643.2, SNAPC3, BNC2-AS1, AL442638.1, MIR3152, ADAMTSL1, H3P30, TMC1,
GCNT1, GNA14-AS1, DPPA3P10, CTNNAL1, SHOC1, ENSG00000270917, GSN, GSN-AS1, ENSG00000279137, PTGES, ENSG00000286724, AL592156.2, LOC124905293, TAF7L, OR1AA1P, C1orf159, AL359881.2, ENSG00000230337, FHAD1, ACTL8, PLA2G2A, ENSG00000284543, TLR12P, ENSG00000225333, ZFP69,
KLF18, ENSG00000232467, ENSG00000259832, FOXD2-AS1, COX6CP13, SGO1P1, ENSG00000226324, PTGFR, ENSG00000236407, ODF2L, LINC01364, PKN2-AS1, ENSG00000284637, BRDT, ENSG00000225505, MTCO1P21, MTCO2P21, MIR137HG, SLC35A3, ENSG00000226952, MIR553, AL589990.1, RPL7AP17, SOD2P1, SEPTIN2P1,
AL355816.2, ENSG00000227179, MIR942, HRNR, GATAD2B, LOC101928059, PKLR, ENSG00000286005, IFI16, LY9, NOS1AP, ENSG00000259788, LOC124904671, PBX1-AS1, FMO7P, AL031599.1, KLHL20, MR1, RN7SL654P, AL096803.4, ENSG00000271558, CFHR5, NR5A2, CAMSAP2, CSRP1,
KDM5B, ZC3H11A, ZBED6, NFASC, ENSG00000226843, ENSG00000224260, RN7SKP98, RPL23AP18, AL592402.1, ENSG00000213036, LINC01352, AL445423.1, LINC02257, ENSG00000227621, ENAH, H2BC27P, EGLN1, ADH5P3, MIR3916, ENSG00000290608, OR2T33, GDI2, ENSG00000235410, OLAH, ENSG00000232739,
LINC02654, PSME2P6, CCND3P1, ENSG00000223470, RNU6-193P, ENSG00000234941, LINC02623, AC068898.2, LOC124900300, RN7SL591P, ZNF503-AS1, AL731575.1, ENSG00000213513, AL450306.1, RPS12P18, RPS12P2, WARS2P1, AL157400.1, ENSG00000236818, HIF1AN, TAF5, RN7SKP278, CASP7, LINC02626, PNLIPRP1,
AC025947.1, ENSG00000214807, AL354950.1, JAKMIP3, SLC67A1-AS, RRM1, SSU72L3, SSU72L1, OR51H2P, OR51M1, CNGA4, APBB1, LOC644169, ENSG00000255088, LINC02545, LINC02682, NCR3LG1, AC124798.2, KCNC1, SAA4, MRGPRX8P, DBX1, NELL1-AS1, LINC02755, ENSG00000255370,
AL035078.3, PDHX, APIP, PAMR1, RPL18P8, AC021723.2, API5, SEC14L1P1, RPL7AP79, AMBRA1, PACSIN3, OR4C5, TRIM51G, ENSG00000205044, TRIM49B, TRIM48, OR5D14, TRIM51, OR5BC1P, SLC22A25, ENSG00000237363, MIR6879, MRPL11, RPEP6, FOLR1-AS1,
ENSG00000274664, TSKU, AP001978.1, SYTL2, ENSG00000278929, TRIM49D1, TRIM49D2, HPRT1P3, ENSG00000256779, ENSG00000255502, PLS1P1, AP002008.1, ENSG00000256972, AP000465.1, AP003174.1, ENSG00000254909, SORL1, JHY, ENSG00000254467, OR8D4, OR8G7P, ENSG00000279358, NTM, RNU6ATAC12P, ERC1,
ENSG00000256748, ENSG00000276718, LOC124902888, ENSG00000256994, AC087260.1, ENSG00000256482, DNAI7, ETFRF1, AC022079.2, ENSG00000276431, SCAF11, AC004241.4, SPMIP11, SPATS2, SMARCD1, RN7SL519P, SPRYD3, ATF7, ATF7-NPFF, ENSG00000275589, AC078778.1, PAN2, AVIL, LINC03235, IFNG-AS1,
ENSG00000251301, AC073525.1, ENSG00000288941, ENSG00000186076, CRADD, NR1H4, ENSG00000257803, RNA5SP368, DRAM1-AS1, IGF1, AC011595.1, ENSG00000257426, ENSG00000241286, AC004551.1, AC026765.2, ENSG00000241656, SIRT4, ZCCHC8, AC127002.2, AC068790.9, LINC00939, ENSG00000256494, LINC02347, LINC00943, LOC100419932,
ENSG00000256971, SNORA49, LATS2, LINC00540, LOC101927375, PSPC1P2, AL159978.1, RNU6-53P, AL353648.1, SMAD9, ENSG00000280357, SUCLA2, NUDT15, GUCY1B2, ENSG00000285160, LINC00558, RNA5SP31, ENSG00000206854, PCDH9-AS1, RNY1P5, ENSG00000223880, LOC124903183, ENSG00000225579, VENTXP2, AL354994.1,
ENSG00000283130, TGDS, ENSG00000287635, ENSG00000289887, ENSG00000233124, AL161896.1, ENSG00000233549, LOC124900342, ENSG00000287330, NALCN-AS1, ARGLU1, ENSG00000272274, AL445649.1, ATP11AUN, PROZ, OR4U1P, RNASE4, ANG, ENSG00000255664, TRAV11, ENSG00000258482, TRAV32, GZMH, STXBP6, AL161663.2,
HEATR5A-DT, DTD2, ENSG00000203546, ENSG00000258474, RNU6-7, AL161665.2, NPAS3, ENSG00000258467, AL162464.1, MIR4504, FRMD6, CNIH1, SAMD4A, ENSG00000289523, AL158801.3, LOC101927690, SLC35F4, RNU6-398P, LOC124903437, SYNE2, HSPA2, ENSG00000259160, SUSD6, SLC10A1, LOC124900353,
RBM25, ENSG00000133961, TTLL5, ERG28, AC016526.2, ENSG00000258301, ENSG00000258935, SERPINA10, GSC, ENSG00000285205, ENSG00000258666, MEG3, SNORD114-14, SNORD114-16, SNORD114-15, ENSG00000225746, SNORD114-30, IGHV3-50, MIR1268A, ENSG00000278541, GABRB3, ENSG00000260159, AC021351.1, LOC105370769, SHC4,
FGF7, ENSG00000240934, ENSG00000259558, SLC51B, CLK3, RN7SL510P, SCAPER, ENSG00000289561, ENSG00000284709, AC060809.1, CPEB1, ENSG00000260836, ENSG00000259560, KIF7, MESP2, VPS33B, VPS33B-DT, AC068831.6, ENSG00000284946, SV2B, ENSG00000260661, AC091544.4, ENSG00000258570, ENSG00000251209, AC015722.1,
PGAP6, RPL23AP5, ELOB, AC092117.1, HMOX2, ANKS3, RNU6-328P, RN7SL493P, MIR4718, NTAN1, LOC107984888, ENSG00000260247, ENSG00000261723, RNU6-1241P, MIR4721, ARMC5, AC026471.1, FRG2KP, ENSG00000259897, FRG2GP, ENSG00000261711, ENSG00000290413, AC018558.3, LINC02167, Metazoa_SRP,
ENSG00000260184, AC044798.2, ZNF423, LINC02128, AC137494.1, ENSG00000260057, CHD9NB, ENSG00000245694, LOC388282, ENSG00000261278, RRAD, CTCF, AC126773.6, HYDIN, CHST4, DUXB, RPS3P7, ENSG00000279294, ENSG00000279681, LOC101928392, AC099506.3, KIAA0513, AC018695.9, ENSG00000269667, AC136285.3,
ENSG00000262708, ENSG00000212163, AC004706.1, ENSG00000262067, ODF4, KRABD2, MYH1, SCO1, ADPRM, DNAH9, ENSG00000263684, RPL23AP76, PMP22, RNU6-799P, AC122129.2, RPS2P57, EPN2, ENSG00000227078, ENSG00000283675, AKAP10, ENSG00000240103, MTND2P13, AC127024.6, PEX12, AC243829.2,
ZNHIT3, ACACA, LOC105371757, TOP2A, KRTAP2-4, EIF1, JUP, NMT1, AC217774.2, ENSG00000262539, ENSG00000263293, AC036222.2, B4GALNT2P1, AC091180.4, ENSG00000227011, RN7SKP14, HLF, ANKFN1, RNU1-52P, RNU6-446P, AC006270.1, AC079210.1, AC011990.1, AC007639.1, TBC1D16,
NPLOC4, TSPAN10, TWSG1-DT, LDLRAD4-AS3, UBE2CP2, AC074237.1, B4GALT6, AC022960.1, MIR3975, KRT8P5, ENSG00000266988, ENSG00000267097, ENSG00000267558, TCF4, RPLP0P12, MRPS5P4, AC022726.1, LINC01916, CCDC102B, ENSG00000266304, GTF2F1, ENSG00000214347, RPL21P129, CLEC4GP1, ZNF561-AS1,
ZSWIM4, DDX39A, ENSG00000269552, BABAM1, ENSG00000269307, COLGALT1, AC008761.2, ENSG00000267383, BNIP3P17, ZNF826P, ENSG00000269504, ZNF91, ENSG00000266906, AC074139.1, RNA5SP472, ZNF793, AC093227.3, SUPT5H, XRCC1, L34079.3, ZNF296, IGFL4, SNRNP70, SNORD88A, SNORD88B,
ZNF534, ENSG00000189348, RFPL4AL1, ZSCAN5B, ZSCAN5A, ENSG00000228613, ENSG00000236790, AC008164.1, ENSG00000234189, SF3B6, FAM228B, NCOA1, ENSG00000231655, AC016907.2, AC079352.1, ENSG00000290100, ENSG00000227028, ATP6V1E2, STPG4, LOC105374593, AC010967.2, AC012358.3, FAM161A, ENSG00000289247, MIR4778,
ENSG00000230525, C2orf42, ENSG00000257800, SLC4A5, AC079117.2, ANKRD36BP2, MRPS5, TRIM43CP, ENSG00000236847, AC013727.1, ENSG00000236141, AC012360.2, ENSG00000290119, AC108463.3, SLC30A6P1, IL36B, ENSG00000231292, LINC01191, ENSG00000235717, ENSG00000288524, BIN1, AC093838.1, GRAMD4P8, ENSG00000228098, ENSG00000287147,
MTND1P27, MTCO3P5, MTCO2P5, LOC124906080, TEX41, KIF5C, LYPD6, AC012443.2, DNAJA1P2, GALNT5, AC008063.2, KCNH7-AS1, SCN2A, B3GALT1-AS1, KLHL41, RAPGEF4, RPSAP24, CIRSR, SCRN3, LINC01116, LINC01117, ENSG00000223777, AC074286.1, CHROMR, ENSG00000237298,
AC009948.3, AC009948.2, ENSG00000237877, ITGAV, ENSG00000231739, PMS1, ORMDL1, AC006460.1, ENSG00000225421, SPATS2L, AC064836.4, ENSG00000270664, AC008269.1, RNU6-664P, ENSG00000213082, LANCL1, AC098820.3, ENSG00000233143, GPBAR1, CFAP65, ANKZF1, ATG9A, RPL23AP28, CCL20, LOC124907995,
AC068134.2, GIGYF2, AC064852.1, NGEF, UGT1A13P, UGT1A6, SH3BP4, PER2, ENSG00000283635, DUSP28, PTPRA, AL031670.1, ENSG00000233402, LINC01751, ENSG00000229766, RPL15P1, ENSG00000237396, ENSG00000282842, ZNF285DP, AL031668.1, SCAND1, ENSG00000132832, SLPI, ENSG00000234821, AC006076.1,
RNA5SP487, ENSG00000280387, ENSG00000215440, AL121910.1, ENSG00000235609, LOC105369292, SNORD74B, AP000962.3, AL109763.1, MIR548X, ENSG00000234340, ENSG00000225906, LOC105372747, AP000474.1, AP001595.1, AF096876.1, CLDN8, ENSG00000230323, CLDN14, TTC3-AS1, AP001407.1, DSCR4, DSCR8, RPL23AP12, AP001053.1,
KRTAP10-8, LOC101929372, ENSG00000284130, SPECC1L, SPECC1L-ADORA2A, SNRPD3, GUCD1, GGT1, TFIP11, MIR548J, SF3A1, CCDC157, SEC14L6, DUSP18, LINC01640, LARGE1, PARVB, AL031593.1, SYCE3, RPSAP32, GHRLOS, PPARG, RN7SL4P, ENSG00000228956, ZNF385D-AS2,
LINC00691, AC007483.1, ZNF620, MRPS31P1, ENSG00000279017, XCR1, PRSS46P, PRSS43P, ENSG00000235908, RBM6, AC097015.1, ENSG00000240708, AC121764.2, RPP14, HTD2, AC114401.1, EOGT, TMF1, AC134508.1, U2SURPP1, ENSG00000182921, FRG2C, LINC02070, ABCF2P1, LOC124906381,
HSPE1P19, RPL19P7, AC020651.1, LINC01215, GUCA1C, AC117430.1, ENSG00000283669, LOC124909412, RN7SL815P, ENSG00000278072, ENSG00000243276, AC126182.3, GOLGB1, ENSG00000288868, PARP15, CFAP100, CFAP100-DT, PRR23E, PRR20G, AC083906.3, ENSG00000249020, ENSG00000288700, AC096992.3, RNA5SP144, ENSG00000244358,
AC107021.2, AC025566.1, AGTR1, TM4SF1, TM4SF4, RNF13, PFN2, ENSG00000240477, ENSG00000289524, ENSG00000238755, ARHGEF26, ARHGEF26-AS1, SLC2A2, RN7SKP40, RNU6-1233P, RNU6-681P, AC026355.3, AC007953.1, ZNF639, ENSG00000243799, ENSG00000241098, AC021055.1, AC112907.1, ENSG00000223803, RNU6-1109P,
UTS2B, AC046143.2, NAA50P2, RUBCN, ENSG00000232783, ENSG00000290936, MIR571, ENSG00000282742, LINC02360, CPEB2-DT, PROM1, ENSG00000286888, RNU7-126P, AC007106.1, ENSG00000250038, LINC02472, LOC124900893, MIR4801, ENSG00000248227, LINC01259, LINC00682, GABRA2, ENSG00000249330, LRRC34P2, POLR2B,
RNU2-40P, RNA5SP527, LOC124900175, TMPRSS11BNL, ENSG00000291282, ENSG00000248639, LOC100422188, YTHDC1, ENSG00000250566, ENSG00000251074, UGT2B11, ENSG00000215110, ENSG00000249956, RUFY3, ADAMTS3, LOC124900180, SDAD1, COQ2, ENSG00000250546, RNU6-1298P, ENSG00000288563, AC109925.2, DNAJB14, ENSG00000245322, ENSG00000286124,
LOC100288146, CASP6, LOC124900892, ANK2-AS1, NDST3, ENSG00000248491, ENSG00000145391, RNF150, AC139720.2, RN7SKP235, FHIP1A, MTND2P33, MTCO1P9, AC092608.1, ENSG00000279994, PHB1P14, ANXA10, HPGD, ENSG00000251584, AGA-DT, AC084741.1, RNU2-34P, CLDN22, RN7SL28P, ENSG00000253013,
LINC01018, AC027343.1, ENSG00000287581, LOC124900945, H3Y2, TAF11L2, H3P17, H3P18, TAF11L11, TAF11L12, H3P19, H3P21, TAF11L13, ENSG00000248160, LOC391768, H3Y1, ENSG00000250715, LINC02223, AC113355.1, PURPL, AC112172.2, RPS8P8, LINC02104, ENSG00000249092, RN7SL383P,
ENSG00000250017, ENSG00000240052, LINC02225, DIMT1, RPL35AP14, AC025176.1, BTF3, ENSG00000272525, HMGB1P35, ENSG00000248105, ARRDC3-AS1, ENSG00000249776, AC026408.1, ENSG00000251513, LOC124901037, AC024587.2, MIR548F3, SLC25A46, NREP, MCC, FEM1C, ENSG00000250891, RNU4-69P, LINC02201, AC109471.1,
HARS2, HARS1, ZMAT2, SPINK7, AC025437.2, ENSG00000249738, RNU6-168P, UBTD2, ENSG00000272431, GMDS-DT, CDYL, FARS2-AS2, SNRNP48, ENSG00000290062, ATXN1, LOC127903862, DDX18P3, ENSG00000280443, H2BC5, ENSG00000289117, ENSG00000291338, H3C6, VN1R12P, OR14J1, TMEM183AP1,
PPP1R11, ENSG00000236405, RPL7P4, MIR1236, HLA-DMA, ENSG00000248993, KIFC1, LOC124900228, AL033519.5, SRSF3, RNF8, ENSG00000231150, RNU1-54P, MIR4647, EFHC1, SCAT8, EYS, LOC100128293, ENSG00000251360, COX7A2, ENSG00000227215, ENSG00000288085, EEF1GP6, LOC124900225, HACE1,
ENSG00000271099, ENSG00000219565, RPL37AP3, Z97989.1, ENSG00000288916, ENSG00000275339, TPD52L1, AL034349.1, MED23, ENPP3, MIR548H5, AL360178.2, NHSL1, ENSG00000257065, LOC100131041, MRPL42P3, AL023806.4, STXBP5-AS1, AL033504.1, IGF2R, LOC107986669, ENSG00000235994, ENSG00000198580, AHR, LOC101927609,
ENSG00000283321, AC004549.1, NOD1, LOC105375233, AC006960.3, ENSG00000175741, ENSG00000270577, ENSG00000289403, PSMA2, MRPL32, ENSG00000256646, HECW1-IT1, SNORA9, CCM2, ENSG00000289251, AC073968.2, SRSF8CP, PKD1L1-AS1, DDC-AS1, LOC124901826, ENSG00000230639, LOC100419458, AUTS2, POM121, CCL24,
AC079799.1, CROT, LOC107986821, ENSG00000231153, ENSG00000271159, TAF6, DNAJC2, PSMC2, ENSG00000288914, ENSG00000289360, ENSG00000223646, ENSG00000278894, AC006364.1, AC073323.1, RNU6-296P, SSU72L6, ENSG00000224897, ENSG00000224899, FSCN3, BPGM, RNU6-223P, UBN2, AC245088.2, TRBV15, ENSG00000239293,
ENSG00000231531, CNTNAP2-AS1, MIR548F4, ENSG00000213210, TMUB1, GALNT11, KBTBD11-AS1, AC019257.2, AC087369.2, LOC105379230, LOC392196, USP17L7, AC018437.3, AC124069.1, MTUS1, ASAH1, ENSG00000283402, ENSG00000278886, CSGALNACT1, ENSG00000253930, ADAM28, MIR3622B, ENSG00000279302, MIR3622A, ENSG00000286693,
ENSG00000254067, POMK, AC091163.1, RN7SL135P, AC016240.1, ENSG00000260317, FABP5, AF121898.1, CFAP418-AS1, SNORD3H, ENSG00000282989, OXR1, LOC124900266, AC068413.1, ZHX1-C8orf76, FBXO32, LINC00861, ENSG00000229140, LOC105375781, KANK1, ENSG00000236199, GPS2P1, ENSG00000231967, AL136980.1, MLANA,
PRELID3BP11, AL157937.1, LOC105375992, AL356489.2, AL356489.4, TRPM3, AL353780.1, ENSG00000270627, LNCARSR, NAA35, C9orf153, AL353752.2, LINC02957, CDC14B, TBC1D2, RN7SKP225, ENSG00000238143, ENSG00000236763, ENSG00000201583, RPS21P5, LOC105376292, LOC124902301, ENSG00000274356, PLCXD1, LINC00685,
RNU6-146P, RPL24P9, AC003035.2, VEGFD, RNU5F-7P, CHP1P3, RNU7-164P, MKRN4P, ENSG00000189145, PINCR, NDP-AS1, LOC100419784, ENSG00000227329, ATXN7L3P1, ENSG00000233162, RNU6-330P, ENSG00000213684, MIR384, RPS29P28, ENSG00000275320, ARL13A, LL0XNC01-250H12.3, AL021308.1, ENSG00000288597, RPL18AP14,
ENSG00000237319, SNORD96B, ENSG00000241743, IL13RA1, ENSG00000235813, SLC9A6, ENSG00000233548, TRMT1P1, SRD5A2P1, RPL22, THAP3, CA6, RNA5SP40, KIF1B, EXOSC10, MTCYBP45, RNU5E-1, AL021155.5, RNU6-777P, AL357835.1, RPL10P17, LOC124900427, PRAMEF1, PRAMEF11, ENSG00000231103,
HNRNPCL1, PRAMEF2, PRAMEF4, PRAMEF27, PRAMEF35P, HNRNPCL2, PRAMEF9, PRAMEF15, PRAMEF14, ENSG00000215909, CASP9, ENSG00000291077, LINC01772, LINC03126, ARHGEF10L, AL357509.1, AKR7A3, UBXN10, PLA2G2C, ENSG00000279625, TEX46, ZNF436, ZNF436-AS1, ENSG00000235052, ENSG00000229239,
IFNLR1, ENSG00000232298, ENSG00000285823, UBXN11, PHACTR4, RN7SKP91, EEF1A1P46, AL354919.1, KPNA6, ENSG00000228348, ENSG00000236274, SNIP1, INPP5B, RHBDL2, RNU6-605P, RLF, SMAP2, AL356379.2, SCMH1, ENSG00000227538, SVBP, ENSG00000277513, DPH2, LOC107984948, ENSG00000227994,
RNF220, CYP4Z2P, STIL, AGBL4-AS1, AGBL4-IT1, ENSG00000237478, ENSG00000279324, AGBL4, AL592182.1, ENSG00000230585, OSBPL9, RNA5SP48, ENSG00000228407, AC119428.2, DMRTB1, TMEM59, PARS2, DHCR24, AC096536.2, BSND, AL603840.1, ENSG00000233216, ENSG00000228121, LOC101926964, PATJ,
LINC01739, LOC441887, RPL19P3, ENSG00000185031, DNAJC6, RN7SL854P, PDE4B, RNU6-586P, IL23R, C1orf141, RPE65, RN7SKP19, RNA5SP50, AC133865.1, ENSG00000230863, SNORD45C, SNORD45A, RNA5SP21, NEXN-AS1, ENSG00000227062, LINC01781, AL136234.1, MTND2P30, RPL10AP4, AL157944.1,
PRKACB, DNAI3, ENSG00000280099, CLCA4-AS1, ENSG00000235308, GBP3, GBP1P1, ZNF326, ENSG00000287372, AC092805.1, ZNF644, HSP90B3P, BTBD8, LOC124905716, AL445218.1, LOC101060164, PALMD, HMGB3P10, RTCA, ENSG00000215871, AC099670.3, ENSG00000224685, ENSG00000230946, AC093157.2, DPH5-DT,
ENSG00000233359, NTNG1, SLC25A24, RPL7L1P21, HENMT1, AL160171.1, FNDC7, STXBP3, ENSG00000228076, AKNAD1, EPS8L3, SLC6A17-AS1, AL355990.2, LOC124900436, RBM15, KCNA2, CD53, MIR4256, HIPK1, HIPK1-AS1, AL591742.2, ENSG00000226973, ENSG00000274468, MAB21L3, LOC124904669,
LINC01525, RPL7AP15, ENSG00000272443, APH1A, RNU6-884P, ZNF687, RNY4P25, AL589765.6, LINGO4, C2CD4D, ENSG00000234614, LCE2D, ENSG00000223599, NUP210L, MIR6738, CRABP2, ENSG00000233712, ENSG00000227425, CD1E, OR10R2, OR10R1P, OR6K3, OR6N2, OR10AA1P, ENSG00000233473,
AL513323.1, RNU4-42P, ENSG00000234425, DEDD, LOC127814295, LOC107985451, LINC01363, AL031733.2, RPL34P1, LOC101928565, AL031726.2, ATP1B1, KIFAP3, ENSG00000224896, GORAB, GORAB-AS1, MROH9, SRP14P4, CYCSP53, RNU6-693P, ENSG00000227177, RPL30P1, MRPS14, AL590723.1, ASTN1,
RASAL2, ENSG00000234041, LOC124900432, ENSG00000236539, ENSG00000222397, RPL18P2, ENSG00000228918, RGS8, ENSG00000227181, ENSG00000231084, ENSG00000233583, ENSG00000238061, ENSG00000279838, HMCN1, ENSG00000235083, AL691515.1, ENSG00000226486, AL591504.1, AL591504.2, ENSG00000228215, ENSG00000226723, ENSG00000236792, AL136987.1, RGS13, MIR1278,
AL357793.2, LINC01724, ASPM, CRB1, ENSG00000213046, ENSG00000233040, ATP6V1G3, ENSG00000228530, LINC00862, DDX59, DDX59-AS1, ENSG00000224671, LARP7P1, ENSG00000227417, ENSG00000232917, RPL21P19, PLEKHA6, MDM4, ENSG00000236779, LEMD1, AL445493.2, LINC01774, ENSG00000228081, AC092810.3, ENSG00000231648,
TRAF3IP3, RNU5A-8P, HHAT, AC105275.2, FDPSP8, MIR3122, LINC02608, ATF3, USH2A-AS2, USH2A, ENSG00000228536, AL451081.1, HDAC1P2, ENSG00000226211, ENSG00000238042, LOC101927164, RNU6-1008P, H3-3A, ENSG00000287627, AL451047.1, ENSG00000224834, AL670729.2, MIR4666A, LINC01737, RPS24P4,
AGT, SLC35F3, ENSG00000282097, MTCYBP14, MTND6P14, LYST-AS1, LOC100130331, AL356361.2, MIR3123, ENSG00000226750, CEP170, AL591721.1, AL662889.1, AKT3-IT1, AC118555.1, RPL35AP6, ENSG00000227953, ENSG00000235386, ZNF496-DT, OR2W5, OR3D1P, OR1C1, OR9H1, OR2L13, OR2M2,
OR2T7, ZMYND11, AL441943.1, AL713851.2, ENSG00000289994, SDCBPP1, ENSG00000238266, ENSG00000285845, LINC00709, CELF2-AS2, OPTN, CCDC3, ENSG00000289266, FAM107B, LOC105376429, ENSG00000228547, ENSG00000275001, CUBN, VIM, LOC124902595, ENSG00000238246, ENSG00000230112, ENSG00000289528, GAD2, SELENOOLP,
RAB18, ODAD2, MRPS21P5, SVIL-AS1, MIR604, SVIL, EEF1A1P39, AL353796.1, ARHGAP12, RN7SL825P, AL353600.2, ENSG00000226412, PARD3, RNU6-847P, AL117336.1, ENSG00000237590, OR6D1P, ARHGAP22, WDFY4, ENSG00000285958, SNRPEP8, NEFMP1, ENSG00000289158, FAM13C, ANK3,
AL592430.2, ENSG00000289834, ARID5B, RNU6-543P, JMJD1C, ENSG00000270421, AC022387.2, ENSG00000227173, CTNNA3, ENSG00000237141, RPL26P27, HK1, MTND2P15, ENSG00000235645, MACROH2A2, AL731563.2, ANXA7, ENSG00000237139, LRMDA, KCNMA1, ENSG00000213514, AC010163.1, ENSG00000283101, ENSG00000224760, RPL22P18,
DYDC2, RNU6-441P, ENSG00000234931, ENSG00000279910, ENSG00000237205, LIPF, FAS, ENSG00000280560, ENSG00000289512, TNKS2, ENSG00000213484, RBP4, AL389885.1, ENSG00000276490, RPS3AP36, NPM1P25, OPALIN, ENSG00000237169, PHB1P9, LINC02681, MIR3158-1, MIR3158-2, LINC03046, NOLC1, RN7SL524P,
LINC02624, RNA5SP326, LINC02661, ADD3-AS1, RN7SKP288, VWA2, RNU6-1121P, AL513324.1, RAB11FIP2, ENSG00000225155, RN7SKP167, AL357127.1, MIR4296, LRRC27, FRG2B, RASSF7, LMNTD2, LMNTD2-AS1, IGF2, AC132217.2, OSBPL5, AC108448.1, TSSC2, TRPC2, SSU72L5,
SSU72P6, SSU72L4, OR52K3P, OR51E1, OR51E2, OR51C1, OR51F1, OR52R1, OR52J2P, ENSG00000290651, OR52Z1, ENSG00000229093, OR52E4, OR52W1, FHIP1B, HPX, ZNF215, AC027804.1, SYT9-AS1, PPFIBP2, COX6CP5, LMO1, RPL27A, SNORA3A, SNORA3B,
LOC124902827, AC100763.1, LYVE1, LINC02752, LINC00958, ENSG00000254789, AC103794.1, SOX6, SNORD14A, MRGPRX9P, ENSG00000255270, NAV2-AS4, ENSG00000255291, AC107882.1, ENSG00000254465, LUZP2, ENSG00000255368, ENSG00000240298, ENSG00000254456, AC090791.1, AC110058.1, RN7SL240P, ENSG00000255288, FSHB, LOC107984322,
LOC124902803, ENSG00000241950, NAT10, SLC1A2, AL135934.1, MIR3973, AC009656.1, AC021713.1, LOC100419712, ENSG00000255300, ENSG00000255109, EXT2, LINC02704, MIR3160-1, MIR3160-2, AC090589.3, MIR6745, ENSG00000255452, GTF2IP11, OR4C11, OR10AG1, OR8J1, OR5M4P, OR5AK3P, ENSG00000254979,
OR9Q1, OR10W1, OR5B19P, OR5B3, GLYATL1B, FAM111A, OR5A2, OR4D6, ENSG00000234964, FADS1, PLAAT4, RNU6-45P, DPF2, ENSG00000289883, ENSG00000214659, CTSF, ENSG00000285537, FAM86C2P, PPP6R3, ENSG00000260877, ENSG00000290775, FAM86C1P, ENSG00000291186, ALG1L9P, ENSG00000214534,
ENSG00000254593, MIR3165, ENSG00000256148, RPL31P46, ENSG00000224829, ENSG00000254829, NDUFC2, NDUFC2-KCTD14, AP002768.1, TENM4-AS1, ENSG00000279295, LINC02720, AP000793.1, RAB30, ENSG00000274004, ENSG00000255311, ENSG00000276179, CREBZF, EED, ENSG00000278989, AP000676.5, ENSG00000279603, NOX4, TUBAP2, ENSG00000261645,
TUBB4BP4, FAT3, ENSG00000279684, AP000786.1, ENSG00000213368, AP002383.2, SESN3, MTMR2, MIR1260B, AP001527.1, LOC102723838, AP002961.1, MTCO2P15, ENSG00000254767, RNU4-55P, AP002001.3, RNU6-654P, ALG9, CFAP68, DIXDC1, ENSG00000254638, LINC02764, AP003100.2, LOC124902825, CADM1-AS1,
APOA5, RN7SL688P, NLRX1, NHERF4, ARHGEF12, ENSG00000271022, AP001977.1, MIR100, AP000755.1, LOC124900305, GRAMD1B, OR6X1, VWA5A, OR10D1P, OR10D3, ENSG00000254943, HEPACAM, PKNOX2, PKNOX2-DT, LOC105369591, AP003121.1, ARHGAP32, NFRKB, LOC100419058, ENSG00000224700,
ENSG00000279189, SPATA19, WNT5B, AC005343.1, PARP11-AS1, ENSG00000288729, ENSG00000242444, KCNA6, ENSG00000256103, AC005840.2, NCAPD2, MRPL51, AC125494.1, AC125494.2, DPPA3, ZNF705A, FAM66C, RPS3AP43, CLEC4D, ENSG00000246115, AICDA, CLEC2A, CLEC12A, TAS2R63P, LOC100420583,
RNU6-318P, GPR19, RPS6P1, EMP1, HMGN1P23, RNU6-491P, ENSG00000290040, PLBD1-AS2, AC010168.2, ART4, LMO3, AC007529.1, RERGL, PIK3C2G, PLCZ1, AC087242.1, ENSG00000256287, ENSG00000287075, IAPP, PYROXD1, AC007671.1, ENSG00000283582, SOX5, BCAT1, LINC02909,
IRAG2, ENSG00000279173, AC019209.3, AC008011.2, AC022081.1, FAR2-AS1, RNA5SP356, LINC02387, AC016957.2, AC084824.3, YARS2, RNU6-472P, AC046130.2, RNA5SP359, CNTN1, ENSG00000257228, MTND2P17, LOC101929308, EEF1A1P17, NELL2, RNA5SP361, SLC38A1, AC025031.3, AC079906.1, MIR4698,
ENSG00000257924, ENSG00000257905, ENSG00000257885, AC024257.1, AC024257.4, AC020612.3, LIMA1, MIR1293, RPL26P33, DAZAP2, OR7E47P, SP1, HOXC5, MIR615, ENSG00000270858, MUCL1, OR6C71P, ENSG00000257414, APOF, BAZ2A, ATP5F1B, RNU6-879P, RNU6-1083P, MIR26A2, PGBD3P1,
AC078814.1, DPY19L2, LOC124903101, C12orf56, ENSG00000288665, LOC124903098, TBC1D30, LOC105369187, RPSAP52, AC107308.1, ENSG00000222744, SNORA70G, RPL10P12, AC020656.1, FRS2, ENSG00000289283, AC090109.1, ENSG00000257113, GLIPR1L1, AC121761.2, NAV3, AC128707.1, AC068993.2, ENSG00000257604, ENSG00000258044,
MIR617, ENSG00000258215, MIR618, MIR4699, PPFIA2-AS1, PPFIA2, AC089998.4, AC089998.2, AC090679.2, SLC6A15, LOC100287355, AC009522.1, DCN, ENSG00000258148, ENSG00000274647, AC090049.1, ENSG00000245904, LOC105369908, ENSG00000258271, PLXNC1, AC073655.3, PGAM1P5, PAFAH1B2P2, AC016152.1, ENSG00000257580,
ANKS1B, ENSG00000258033, RNU6-172P, PMCH, ENSG00000281344, RN7SL793P, ENSG00000283052, AC007649.1, ENSG00000279360, IFT81, CCDC63, ENSG00000257624, RPS15AP32, LINC01234, RN7SKP216, LOC124900329, ENSG00000257407, RN7SL865P, AC130895.1, RNFT2, ENSG00000123009, RNU4-2, POP5, LOC124903037, PSMD9,
ENSG00000256950, AC069503.4, DIABLO, LOC128125816, HCAR1, AC026358.1, ENSG00000178882, AC122688.2, AC079949.6, ENSG00000256906, STX2, ZNF10, ENSG00000279924, ENSG00000224778, ENSG00000234894, MPHOSPH8, ENSG00000234685, ENSG00000262619, ENSG00000227893, SPATA13-AS1, C1QTNF9, ENSG00000234627, ENSG00000285228, ENSG00000253771, LOC105370122,
ENSG00000227882, MTIF3, LINC00426, AL161893.1, USPL1, ENSG00000279314, N4BP2L1, ATP8A2P2, AL139081.1, GAMTP2, LINC00457, AL138690.1, TCEAL4P1, SUPT20H, ENSG00000274549, RN7SKP1, LINC00547, ENSG00000229437, ENSG00000225350, RN7SKP2, ENSG00000168852, ENSG00000176268, ENSG00000231404, AL157932.1, ENSG00000233259,
AL138963.1, CBY2, OR7E101P, NAP1L4P3, LINC00562, RNA5SP28, ENSG00000233672, SERPINE3, RPS4XP16, MIR4703, THSD1, AL450423.2, ENSG00000288768, LINC02338, ENSG00000214281, ENSG00000197991, LINC02339, LINC00448, LINC00376, PCDH9, LINC00550, RNY3P10, ENSG00000232314, AL159972.1, COMMD6,
LMO7, LOC124903185, ENSG00000229249, LINC01069, ENSG00000225427, RNA5SP33, AL445647.1, LINC00560, ENSG00000261666, ENSG00000271395, LINC00379, MIR17HG, ENSG00000232885, ENSG00000289204, MEMO1P5, CLDN10, RN7SL164P, CLYBL-AS2, ITGBL1, ENSG00000275968, DAOA-AS1, AL359745.1, AL138701.2, AL138689.1, ENSG00000230156
